# Gpr180

Organism: Mus musculus
Source: miEAA, miRTarBase mature

microRNAs (3):
- mmu-miR-5120
- mmu-miR-1892
- mmu-miR-693-3p
